Organism: Arabidopsis thaliana
Source: Gene Ontology annotations
Aspect: biological process
Evidence codes: IEP expression pattern

Genes annotated directly (1):
- PCAP1 (plasma-membrane associated cation-binding protein 1): involved in, IEP PMID:17264065

GO term: cellular response to magnesium ion
Any process that results in a change in state or activity of a cell (in terms of movement, secretion, enzyme production, gene expression, etc.) as a result of a magnesium ion stimulus.
Identifier: GO:0071286
Parent terms: is a response to magnesium ion; is a cellular response to metal ion
